# increased heart right ventricle weight

Organism: Mus musculus
Source: Mouse Genome Informatics, Mammalian Phenotype annotations of single-gene genotypes

greater than average weight of the right ventricle compared to the average

Genes whose perturbation gives this phenotype (7):
- Cavin1 (caveolae associated 1): Cavin1<tm1Pfp>/Cavin1<tm1Pfp> PMID:24303100
- Epo (erythropoietin): Epo<Tg(TAg/Epo)134.3LCPjr>/Epo<Tg(TAg/Epo)134.3LCPjr> PMID:15878311
- Hmox1 (heme oxygenase 1): Hmox1<tm1Mlee>/Hmox1<tm1Mlee> PMID:10207174
- hph1 (hyperphenylalaninemia 1): hph1/hph1 PMID:15824199
- Ndufs6 (NADH:ubiquinone oxidoreductase core subunit S6): Ndufs6<Gt(AR0138)Wtsi>/Ndufs6<Gt(AR0138)Wtsi> PMID:22474353
- S100a1 (S100 calcium binding protein A1): S100a1<tm1Jhh>/S100a1<tm1Jhh> PMID:25395393
- Vegfb (vascular endothelial growth factor B): Vegfb<tm1Gfk>/Vegfb<tm1Gfk> PMID:12123775

Identifier: MP:0003913
Synonyms: increased right ventricle weight
Parent terms: is a increased heart right ventricle size; is a abnormal heart right ventricle weight
